Gene list: decreased testosterone in males
Species: Homo sapiens
Database: Harmonizome dataset GWASdb SNP-Phenotype Associations
Link: http://jjwanglab.org/gwasdb/gwasdb2/gwasdb2/go_trait/HP:0008230
Set type: phenotype
Association: gene-phenotype associations by manual GWAS curation
Measurement: genetic association by data aggregation from genome-wide association and other genetic association studies

Genes (14):
- SHBG (sex hormone binding globulin)
- PRKCE (protein kinase C epsilon)
- CNTNAP4 (contactin associated protein family member 4)
- MYOCD (myocardin)
- ADRA1D (adrenoceptor alpha 1D)
- HAO1 (hydroxyacid oxidase 1)
- CYP4B1 (cytochrome P450 family 4 subfamily B member 1)
- NTM (neurotrimin)
- TTC41P (tetratricopeptide repeat domain 41, pseudogene)
- EHD3 (EH domain containing 3)
- PLEKHA8 (pleckstrin homology domain containing A8)
- FKBP14 (FKBP prolyl isomerase 14)
- SCRN1 (secernin 1)
- CYP19A1 (cytochrome P450 family 19 subfamily A member 1)
